microRNA set: Bcl9
Species: Mus musculus
Database: miEAA, miRTarBase mature

microRNAs (1):
- mmu-miR-7b-5p
